Kinase: BRAF (B-Raf proto-oncogene, serine/threonine kinase)
Species: Homo sapiens
Database: KEA3, BioGRID 2021 library
Content: binding partners from BioGRID

Interacting proteins (158):
AKT1, ALDOA, AP2B1, ARAF, ARMCX3, ATAD3A, ATAD3B, ATP5F1A, AURKA, BAD, BRAF, BRAP, BRCA2, CCDC88A, CCT7, CDC37, COPA, COXFA4, CPNE3, CRBN, CTSB, CTSV, CYLD, DELE1, DNAJA1,
DNAJB11, DNAJB6, DNAJC11, DNAJC13, DNAJC15, DSP, EGFR, EPRS1, FAR1, FARSA, FASN, FBP1, FBXW7, FGFR2, FKBP5, FKBPL, FNIP1, FNIP2, FNTA, GNAI2, GNAS, HDAC2, HPX, HRAS, HSD11B2,
HSD17B3, HSP90AA1, HSP90AB1, HSP90AB3P, HSP90B1, HSPA1A, HSPA4, HSPA4L, HSPA5, HSPA6, HSPA8, HSPA9, HSPB1, IGF1R, IQGAP1, ITCH, JUP, KCNC4, KIF14, KRAS, KSR1, LATS2, LIMK1, LIPF, MAP2K1,
MAP2K2, MAP2K3, MAP2K6, MAP2K7, MAPK1, MAPK3, MRAS, MUS81, MYOF, NANOG, NEDD4L, NME2, NRAS, NUCLEOLIN, P4HB, PAK2, PARP1, PDCD11, PEBP1, PGAM1, PHB1, PHKB, PIK3CA, PIP4K2C, PIP5K1A,
PLD2, PPP1CA, PPP2CA, PPP2CB, PPP2R2A, PPP6C, PRDX2, PRKCE, PSMC4, PTEN, RAB1A, RAB3GAP1, RAD50, RAF1, RAP1A, RAP1B, RAP1GAP, RASSF1, REST, RNF149, RPS27A, RPS6KB2, RPTOR, SDF2L1, SFN,
SLC25A11, SLC25A22, SMURF2, SPRY2, SPTBN4, SRC, SSB, STK11, TERF1, TERT, TMEM33, TRAF2, TXNDC12, UBA52, UBB, UBC, UBE2L3, UBLCP1, VANGL1, VHL, VIM, VIRMA, WDR6, WWP1, WWP2,
YWHAB, YWHAE, YWHAG, YWHAH, YWHAQ, YWHAZ, ZNF189, ZNF510
